Organism: Homo sapiens
Source: Enrichr library DisGeNET
Set type: genes associated with a disease
Resource: https://www.disgenet.org

Genes (17):
- ABCA1 (ATP binding cassette subfamily A member 1)
- APOE (apolipoprotein E)
- CASP8 (caspase 8)
- CHIT1 (chitinase 1)
- CTSB (cathepsin B)
- GBA1 (glucosylceramidase beta 1)
- GM2AP1 (GM2A pseudogene 1)
- H19 (H19 imprinted maternally expressed transcript)
- HSPA4 (heat shock protein family A (Hsp70) member 4)
- NPC1 (NPC intracellular cholesterol transporter 1)
- NPC2 (NPC intracellular cholesterol transporter 2)
- OGA (O-GlcNAcase)
- SMPD1 (sphingomyelin phosphodiesterase 1)
- SMPD2 (sphingomyelin phosphodiesterase 2)
- SMPDL3A (sphingomyelin phosphodiesterase acid like 3A)
- SREBF2 (sterol regulatory element binding transcription factor 2)
- TLR4 (toll like receptor 4)

Gene list: Niemann-Pick Diseases
